microRNA set: mesendoderm development (GO:0048382)
Species: Homo sapiens
Database: miEAA, GO Annotations indirect mature

microRNAs (126):
- hsa-let-7a-5p
- hsa-miR-100-3p
- hsa-miR-103a-2-5p
- hsa-miR-1200
- hsa-miR-122-5p
- hsa-miR-1236-3p
- hsa-miR-124-3p
- hsa-miR-1271-5p
- hsa-miR-1277-5p
- hsa-miR-128-3p
- hsa-miR-1321
- hsa-miR-149-3p
- hsa-miR-181a-5p
- hsa-miR-181b-5p
- hsa-miR-181c-5p
- hsa-miR-181d-5p
- hsa-miR-182-5p
- hsa-miR-183-5p
- hsa-miR-193b-5p
- hsa-miR-208a-5p
- hsa-miR-208b-5p
- hsa-miR-216a-3p
- hsa-miR-2276-5p
- hsa-miR-2277-3p
- hsa-miR-27a-3p
- hsa-miR-27b-3p
- hsa-miR-3074-5p
- hsa-miR-30a-3p
- hsa-miR-30a-5p
- hsa-miR-30b-5p
- hsa-miR-30c-5p
- hsa-miR-30d-3p
- hsa-miR-30d-5p
- hsa-miR-30e-3p
- hsa-miR-30e-5p
- hsa-miR-3140-3p
- hsa-miR-3148
- hsa-miR-3157-5p
- hsa-miR-3182
- hsa-miR-3185
- hsa-miR-3194-5p
- hsa-miR-335-3p
- hsa-miR-3614-3p
- hsa-miR-3660
- hsa-miR-3667-3p
- hsa-miR-3681-3p
- hsa-miR-3686
- hsa-miR-376a-5p
- hsa-miR-378a-5p
- hsa-miR-382-5p
- hsa-miR-3910
- hsa-miR-3943
- hsa-miR-3944-5p
- hsa-miR-3977
- hsa-miR-423-5p
- hsa-miR-4270
- hsa-miR-4297
- hsa-miR-4313
- hsa-miR-4438
- hsa-miR-4441
- hsa-miR-4469
- hsa-miR-4504
- hsa-miR-4526
- hsa-miR-4685-5p
- hsa-miR-4691-5p
- hsa-miR-4709-3p
- hsa-miR-4720-3p
- hsa-miR-4728-5p
- hsa-miR-4739
- hsa-miR-4753-3p
- hsa-miR-4756-5p
- hsa-miR-4760-5p
- hsa-miR-4768-5p
- hsa-miR-4778-3p
- hsa-miR-495-5p
- hsa-miR-498-5p
- hsa-miR-506-3p
- hsa-miR-5190
- hsa-miR-548a-3p
- hsa-miR-548an
- hsa-miR-548ar-3p
- hsa-miR-548at-5p
- hsa-miR-548av-3p
- hsa-miR-548az-3p
- hsa-miR-548e-3p
- hsa-miR-548f-3p
- hsa-miR-548g-3p
- hsa-miR-5581-5p
- hsa-miR-5582-3p
- hsa-miR-5586-5p
- hsa-miR-5692b
- hsa-miR-5692c
- hsa-miR-581
- hsa-miR-6083
- hsa-miR-624-3p
- hsa-miR-642a-5p
- hsa-miR-6499-3p
- hsa-miR-6507-5p
- hsa-miR-6512-3p
- hsa-miR-656-3p
- hsa-miR-6720-5p
- hsa-miR-6732-5p
- hsa-miR-6734-3p
- hsa-miR-6749-3p
- hsa-miR-6754-5p
- hsa-miR-6785-5p
- hsa-miR-6792-3p
- hsa-miR-6801-3p
- hsa-miR-6809-3p
- hsa-miR-6810-3p
- hsa-miR-6815-3p
- hsa-miR-6832-3p
- hsa-miR-6833-3p
- hsa-miR-6837-5p
- hsa-miR-6858-3p
- hsa-miR-6868-3p
- hsa-miR-6875-3p
- hsa-miR-6883-5p
- hsa-miR-6892-3p
- hsa-miR-7113-5p
- hsa-miR-7852-3p
- hsa-miR-8061
- hsa-miR-8070
- hsa-miR-877-3p
- hsa-miR-96-5p
- hsa-miR-98-5p
